NONMMUG023839
Mus musculus, miEAA, NPInter mature

microRNAs (8):
- mmu-miR-1224-5p
- mmu-miR-682
- mmu-miR-296-5p
- mmu-miR-22-3p
- mmu-miR-1193-3p
- mmu-miR-1197-3p
- mmu-miR-149-5p
- mmu-miR-151-3p
